GAD Gene-Disease Associations
Organism: Homo sapiens
Source: Harmonizome
Gene-disease associations curated from genetic association studies

TPMT (hematologic diseases)
F2, F5, MTHFR (placenta diseases; pre-eclampsia; thrombophilia; disease cluster belonging to disease group unknown (Genetic Association Database))
KRAS (adenocarcinoma; colorectal neoplasms; neoplasm metastasis; disease cluster belonging to disease group cancer (Genetic Association Database))
CCR5, HLA-A, HLA-B, HLA-DRB1, IFNG, TNF (chagas cardiomyopathy; chagas disease; disease cluster belonging to disease group cardiovascular (Genetic Association Database))
BCO1 (interleukin-1beta; disease cluster belonging to disease group immune (Genetic Association Database))
BRAF (carcinoma, papillary; goiter, nodular; hashimoto disease; neoplasm invasiveness; thyroid neoplasms; disease cluster belonging to disease group cancer (Genetic Association Database))
ICAM1, PECAM1 (leukemia, promyelocytic, acute; syndrome; disease cluster belonging to disease group cancer (Genetic Association Database))
LEPR (body weight; diabetes mellitus type ii; diabetes mellitus, type 2; glucose intolerance; obesity; weight loss; disease cluster belonging to disease group metabolic (Genetic Association Database))
PRL, PRLR (multiple sclerosis; lupus erythematosus; disease cluster belonging to disease group immune (Genetic Association Database))
VDR (tuberculosis, spinal)
EZH2 (leukemia; lymphoma, non-hodgkin; lymphoma, non-hodgkin's; disease cluster belonging to disease group cancer (Genetic Association Database))
PPARG, TMEM43 (arrhythmogenic right ventricular dysplasia; heart failure; disease cluster belonging to disease group cardiovascular (Genetic Association Database))
ACE (serum ace concentration and cad; disease cluster belonging to disease group other (Genetic Association Database))
CYP2C19 (omeprazole metabolism; disease cluster belonging to disease group pharmacogenomic (Genetic Association Database))
HLA-DQA1, HLA-DQB1, HLA-DRB1, HLA-DRB4, HLA-DRB5 (multiple sclerosis; diabetes, gestational; insulin; diabetes, type 1; rhinitis; disease cluster belonging to disease group immune (Genetic Association Database))
TCF7L2 (atherosclerosis; cardiovascular diseases; coronary disease; diabetic angiopathies; disease cluster belonging to disease group cardiovascular (Genetic Association Database))
CDH1 (diffuse gastric cancer; disease cluster belonging to disease group cancer (Genetic Association Database))
BRINP3 (heart atria; disease cluster belonging to disease group cardiovascular (Genetic Association Database))
GSTM1, GSTM3, GSTP1, GSTT1 (lung cancer; hamartomas; disease cluster belonging to disease group cancer (Genetic Association Database))
LDLR, MTHFR (coronary artery disease; fam hyperbetalipoproteinaemia; hyperlipoproteinemia type ii; disease cluster belonging to disease group cardiovascular (Genetic Association Database))
TP53 (t-cell acute lymphoblastic leukemia)
CYP2C19 (biliary tract neoplasm; biliary tract neoplasms; digestive system neoplasms; disease cluster belonging to disease group cancer (Genetic Association Database))
TSLIG3A, MYADML, RASGRP3 (hypertension (young onset); disease cluster belonging to disease group cardiovascular (Genetic Association Database))
F2, F5, MTHFR (retinal vein occlusion; thrombophilia; disease cluster belonging to disease group vision (Genetic Association Database))
MBL2 (birth weight; infant, newborn, diseases; infection; premature birth; disease cluster belonging to disease group metabolic (Genetic Association Database))
GNAS (carcinoma, squamous cell; hypopharyngeal neoplasms; oropharyngeal neoplasms; recurrence; disease cluster belonging to disease group cancer (Genetic Association Database))
TOR1A, TP53 (dystonia, primary torsion; disease cluster belonging to disease group neurological (Genetic Association Database))
KRAS (adenocarcinoma; adenocarcinoma, mucinous; colonic neoplasms; colorectal neoplasms; disease cluster belonging to disease group cancer (Genetic Association Database))
MIF, TNF (coronary vessel anomalies; mucocutaneous lymph node syndrome; disease cluster belonging to disease group cardiovascular (Genetic Association Database))
IL1B (prevalent type 2 diabetes and related traits; disease cluster belonging to disease group metabolic (Genetic Association Database))
